Organism: Homo sapiens
Source: miEAA, NPInter mature

microRNAs (5):
- hsa-miR-212-5p
- hsa-miR-485-3p
- hsa-miR-154-3p
- hsa-miR-539-3p
- hsa-miR-670-5p

microRNA set: NONHSAG009674
